# HP_BROAD_FOREHEAD

Organism: Homo sapiens
Source: MSigDB 2026.2.Hs, Human Phenotype Ontology

Broad forehead. Width of the forehead or distance between the frontotemporales is more than two standard deviations above the mean (objective); or apparently increased distance between the two sides of the forehead. [PMID:19125436]

Members (224):
RECQL4, GPC4, UBAP2L, ALDH18A1, FBN1, BMP2, PIGA, KCNH1, PTDSS1, MAN2B1, NFIX, TBX6, RUNX2, TUBG1, PPP2CA, WASHC5, FGD1, NOTCH2, TFAP2B, RBM8A, SHOC2, KANSL1, SPTBN1, CKAP2L, DLL3,
AHDC1, TRPM3, NSD1, EZH2, CDH2, STX1A, RYR3, ZFPM2, ALPK3, NIPA1, YY1, EBF3, HOXB1, NARS1, TBX1, CHST3, RTL1, DNAJC30, NF1, PTPN11, ZIC2, DLK1, GTF2IRD1, TWIST1, SMAD2,
PSPH, MAP2K1, NCF1, MED13L, POLE, JARID2, HBA1, MEG3, CCBE1, HBA2, ODC1, GPR101, MBD5, BAZ1B, ANTXR1, WBP11, SH2B1, TOMM7, HRAS, LFNG, EMC10, RAI1, KRAS, PIGN, DNMT3A,
SLC25A24, GATA5, GATA6, TCEAL1, INPP4A, DPH5, NALCN, SLC26A2, FBXO11, KDM2B, AMOTL1, GPC3, SIN3A, CASK, HECTD4, METTL27, IGBP1, SCNM1, TAFAZZIN, LRP2, CLIP2, PYCR1, ZBTB20, FAT4, ROBO1,
ESAM, FKBP6, FBLN5, KCNJ2, PIK3CA, AMMECR1, TBC1D32, SATB2, CHD8, TCTN2, MARK2, SH3PXD2B, STEEP1, RFC2, TCF12, KCNJ5, PIGB, PSMD12, PIGU, IFIH1, CBL, PCGF2, KIF7, THOC6, PRIM1,
SKIC3, SETBP1, ZRSR2, UNC80, SLC6A8, EIF4H, NKX2-5, RAB34, MESP2, TET3, DPP9, ZFX, PEX3, PRKACB, POGZ, FLT4, CUX1, EED, NKX2-6, THOC2, RPL10, TBCK, ELN, AIP, TMEM270,
MADD, RLIM, BMP1, ABL1, KDR, ACTG2, CCDC22, IDH1, GTF2I, UNC13A, GTF2IRD2, BUD23, CNTNAP2, SIM1, KDM6B, PPM1D, JAG1, NAA10, CAMTA1, VPS37D, SKIC2, TBC1D7, POLR1A, CDC42BPB, BUD13,
TBCB, HES7, NIPA2, FLCN, TENT5A, CCDC8, B3GAT3, MKS1, GATAD2B, PAN2, POLR3A, DMRT2, HIVEP2, GJA5, CITED2, MEF2C, NRAS, FLNA, WDR83OS, GATA4, COLEC11, PTEN, B4GALT7, GDF1, PAK1,
FGFR2, ANKH, LIMK1, NFIA, TBL2, CUL7, FUT8, SUZ12, BRAF, ZIC1, RIPPLY2, CCNQ, WAC, CHST14, CDKL5, PTBP1, RNF135, TTC5, ADAMTS3, LRP5, ACTL6B, CDH11, OBSL1, FGFR3

Exact source: HP:0000337
